Organism: Mus musculus
Source: MSigDB 2026.2.Mm, Mammalian Phenotype Ontology

Members (7):
- Gm20517 (predicted gene 20517)
- Prim1 (DNA primase, p49 subunit)
- Gata6 (GATA binding protein 6)
- Dctn6 (dynactin 6)
- Fgfr2 (fibroblast growth factor receptor 2)
- Nanog (Nanog homeobox)
- Atp2b1 (ATPase, Ca++ transporting, plasma membrane 1)

Gene set: MP_ABSENT_PRIMITIVE_ENDODERM
absence of the transient thin monolayer of cuboidal cells that comprise the lower layer of the bilaminar embryonic disk; the hypoblast cells contribute to several extraembryonic structures, but do not contribute to the embryo
Exact source: MP:0011185
